Nevanimibe
Homo sapiens, Probes & Drugs

Targets (3):
- ACAT1 (acetyl-CoA acetyltransferase 1): biochemical pActivity 6.74
- SOAT2 (sterol O-acyltransferase 2): modulator; cellular pActivity 6.43
- SOAT1 (sterol O-acyltransferase 1): inhibitor, modulator; cellular pActivity 8.05; drug target
